# Stabilization of p53

Organism: Homo sapiens
Source: Harmonizome dataset Reactome Pathways 2024
Set type: pathway
Association: protein-pathway associations from curated pathways
Measurement: association by literature curation

Genes (44):
ADRM1 ATM CDKN2A CHEK2 COP1 MDM2 MDM4 PHF20 PSMA1 PSMA2 PSMA3 PSMA4 PSMA5 PSMA6 PSMA7 PSMB1 PSMB2 PSMB3 PSMB4 PSMB5 PSMB6 PSMB7 PSMC1 PSMC2 PSMC3
PSMC4 PSMC5 PSMC6 PSMD1 PSMD11 PSMD12 PSMD13 PSMD14 PSMD2 PSMD3 PSMD6 PSMD7 PSMD8 RPS27A SEM1 TP53 UBA52 UBB UBC

Link: https://reactome.org/PathwayBrowser/#/R-HSA-69541
